Organism: Homo sapiens
Source: Harmonizome dataset DISEASES Text-mining Gene-Disease Association Evidence Scores 2025
Set type: disease
Association: gene-disease associations from automated text-mining of biomedical literature
Measurement: association by text-mining

Genes (53):
TARDBP MAPT VCP APOE PRNP PSEN2 KITLG PSEN1 GRN C9orf72 LGI2 APP ABCA7 CHMP2B ACHE BCHE PSD2 MOG KIAA0319 EIF4EBP2 SORL1 SNCA TMEM106B AANAT ZNF142
CELF4 DCDC2 CYREN GANC BIN1 MBP UBE4A FANCL DNAAF4 TXNDC9 P4HB PRRT2 SV2A SLF2 CD200 NEFL SERPINC1 NRSN1 RIN3 TREM2 GPR107 PCLAF SLF1 F2 ROBO1
KLK4 CASS4 CLU

Gene list: Alexia
